Organism: Mus musculus
Source: Mouse Genome Informatics, Mammalian Phenotype annotations of single-gene genotypes

Genes whose perturbation gives this phenotype (1):
- Lhx2 (LIM homeobox protein 2): Lhx2<tm1Dra>/Lhx2<tm1Dra> PMID:9247336

Phenotype: absent retina
absence of the nerve layer lining the back of the eye that senses light, and creates impulses that travel through the optic nerve to the brain
Identifier: MP:0009773
Parent terms: is a abnormal retina morphology
